(R)-(-)-Rolipram
Homo sapiens, DSigDB

Evidence: PubChem bioassay activity

Targets (3):
- CYP1A2 (cytochrome P450 family 1 subfamily A member 2)
- CYP3A4 (cytochrome P450 family 3 subfamily A member 4): Potency 39.8107 uM
- PDE4B (phosphodiesterase 4B)
